Pachyptila turtur: curated Gene Ontology annotations
Source: UniProt-GOA
Evidence codes: ISS sequence or structural similarity

mitochondrial inner membrane (cellular component, GO:0005743)
- MT-CYB (Cytochrome b): located in, ISS
